GO term: fibroblast growth factor binding
Species: Bos taurus
Database: Gene Ontology annotations
Description: Binding to a fibroblast growth factor.
Identifier: GO:0017134
Synonyms: FGF binding
Parent terms: is a growth factor binding
Aspect: molecular function
Evidence codes: IBA biological aspect of ancestor; IEA electronic annotation; ISS sequence or structural similarity

Genes annotated directly (6):
- HMCN1 (hemicentin 1): enables, IBA
- GPC1 (glypican 1): enables, ISS; IBA
- CEP57 (centrosomal protein 57): enables, ISS PMID:12717444
- KL (klotho): enables, IBA; IEA
- FGFR4 (fibroblast growth factor receptor 4): enables, IBA; IEA
- FGFR1 (fibroblast growth factor receptor 1): enables, IBA

Genes annotated directly: enables, IEA (8):
- THBS1 (thrombospondin 1)
- KLB (klotho beta)
- FGFR3 (fibroblast growth factor receptor 3)
- FGFR2 (fibroblast growth factor receptor 2)
- SCN5A (sodium voltage-gated channel alpha subunit 5)
- FIBP (FGF1 intracellular binding protein)
- API5 (apoptosis inhibitor 5)
- S100A13 (S100 calcium binding protein A13)
